colon adenocarcinoma (part 1 of 2)
Mus musculus, Rat Genome Database disease ontology annotations

A colon carcinoma that derives from epithelial cells of glandular origin.

Identifier: DOID:234
Synonyms: adenocarcinoma of colon; adenocarcinoma of the colon; colonic adenocarcinoma
Parent terms: is a colorectal adenocarcinoma; is a large intestine adenocarcinoma; is a colon carcinoma
Child terms with annotated genes: colon signet ring adenocarcinoma (1)
Evidence codes: IDA direct assay; IGI genetic interaction; IMP mutant phenotype; ISO sequence orthology

Genes annotated directly (294):
- Prkg1: ISO from ClinVar PMID:25741868
- Gbf1: ISO from ClinVar PMID:25741868
- Aars1 (alanyl-tRNA synthetase 1): ISO from ClinVar PMID:16199547
- Pacs1: ISO from ClinVar PMID:25741868
- Acot9: ISO from ClinVar PMID:25741868
- Pole: ISO from ClinVar PMID:25741868
- Notch3: ISO from ClinVar PMID:25741868
- Pfas (phosphoribosylformylglycinamidine synthase (FGAR amidotransferase)): ISO from ClinVar; ISO PMID:6722784
- Fosl1: ISO PMID:22419013
- Wrn: ISO from ClinVar PMID:25741868
- Slc13a5: ISO from ClinVar PMID:25741868
- Trappc11: ISO from ClinVar PMID:23830518
- Plcg2 (phospholipase C, gamma 2): ISO from ClinVar PMID:25741868
- Rpgr: ISO from ClinVar PMID:24033266
- Frem1: ISO from ClinVar PMID:25741868
- Il21: treatment, IMP PMID:17695518
- Stat1: ISO PMID:22121102; ISO from ClinVar PMID:28492532
- Lrba: ISO from ClinVar PMID:25741868
- Piga: ISO from ClinVar PMID:10087994
- Vps13b: ISO from ClinVar PMID:16648375
- Pik3r3: treatment, ISO PMID:24632606
- Lyst: ISO from ClinVar PMID:25741868
- Nfatc1: ISO from ClinVar PMID:25741868
- Dgat1: ISO from ClinVar PMID:23114594
- Pcsk5: ISO from ClinVar; ISO PMID:19737405
- Msr1: ISO from ClinVar PMID:26046366
- Smchd1: ISO from ClinVar PMID:25741868
- Szt2: ISO from ClinVar PMID:25741868
- Dnajb11: ISO from ClinVar PMID:25741868
- Dpyd: ISO from ClinVar PMID:10071185
- Map2k7: ISO PMID:18436711
- Tmem67: ISO from ClinVar PMID:18414213
- Adamts10: ISO from ClinVar PMID:25741868
- Aldh18a1: ISO from ClinVar PMID:17576681
- Setd2: ISO from ClinVar PMID:25741868
- Daxx: ISO PMID:16569639
- Cfap418: ISO from ClinVar PMID:28492532
- Npc1: ISO from ClinVar PMID:25741868
- Col9a3: ISO from ClinVar PMID:25741868
- Phka1: ISO from ClinVar PMID:25741868
- Rnaset2a: ISO from ClinVar; ISO PMID:30842415
- Mir155 (microRNA 155): treatment, ISO PMID:29535520
- Srsf6: ISO PMID:9865741
- Exo1: ISO from ClinVar PMID:28492532
- Csf1r: ameliorates, IMP PMID:24898549; IMP PMID:29436396; ISO PMID:32304779
- Slc6a8: ISO from ClinVar PMID:28492532
- Dock8: ISO from ClinVar PMID:24033266
- Pnkp: ISO from ClinVar PMID:20118933
- Sptan1 (spectrin alpha, non-erythrocytic 1): ISO from ClinVar PMID:25741868
- Nexn: ISO from ClinVar PMID:17576681
- Rab3gap2: ISO from ClinVar PMID:25741868
- Ppp2r1a: ISO from ClinVar PMID:25741868
- Chd1l: ISO from ClinVar PMID:28492532
- Diaph1: ISO from ClinVar PMID:24033266
- Eif2b3: ISO from ClinVar PMID:25741868
- Hk1: ISO from ClinVar PMID:25741868
- Tert: ISO from ClinVar | treatment, IMP PMID:19903903
- C1qc: ISO from ClinVar PMID:25741868
- Cep63: ISO from ClinVar PMID:18414213
- Thada: ISO from ClinVar PMID:25741868
- Smc2: severity, ISO PMID:23095742
- Hal: ISO from ClinVar PMID:28492532
- Srsf4: ISO PMID:9865741
- Ptgs1: ISO from ClinVar PMID:25741868
- Syne1: ISO from ClinVar PMID:25741868
- Sbds: ISO from ClinVar PMID:12496757
- Dmd: ISO from ClinVar PMID:18583217
- Ctnnb1: ISO PMID:16886601
- Acad9: ISO from ClinVar PMID:25741868
- Rnaseh2c: ISO from ClinVar PMID:25500883
- Gsto1: ISO PMID:30092668
- Tmem126b: ISO from ClinVar PMID:17576681
- Cacna1f: ISO from ClinVar PMID:11281458
- Ift81: ISO from ClinVar PMID:25741868
- Trp73: ISO PMID:30420492
- Agrn: ISO from ClinVar PMID:25741868
- Rab3gap1: ISO from ClinVar PMID:25741868
- Il17rc (interleukin 17 receptor C): ISO from ClinVar PMID:25741868
- Cdc14a (CDC14 cell division cycle 14A): ISO from ClinVar PMID:24033266
- Atrx: ISO from ClinVar PMID:28492532
- Ext1: ISO from ClinVar PMID:10679937
- Trak1: ISO from ClinVar PMID:28492532
- Stat5b: ISO PMID:22121102
- Ap4m1: ISO from ClinVar PMID:25741868
- Kank1: ISO from ClinVar PMID:25741868
- Btk: ISO PMID:31402962
- Itga7: ISO from ClinVar PMID:24033266
- Nos2: ISO PMID:22419013
- Mfn2: ISO from ClinVar PMID:16043786
- Lias (lipoic acid synthetase): ISO from ClinVar PMID:25741868
- Rnasel: ISO from ClinVar | severity, IMP PMID:23567782
- Col4a1: ISO from ClinVar PMID:22522439
- Rb1: ISO from ClinVar PMID:10991691
- Xdh (xanthine dehydrogenase): ISO from ClinVar PMID:25741868
- Cdh2: ISO from ClinVar PMID:25741868
- F12: ISO from ClinVar PMID:17576681
- Mlh1: ISO from ClinVar PMID:08808596
- Ca12: ISO from ClinVar PMID:25741868 | disease progression, ISO PMID:35847888
- Phgdh: ISO from ClinVar PMID:25741868
- Ep300: ISO from ClinVar PMID:15706485
- Gata1 (GATA binding protein 1): ISO PMID:31069596
- Nox1: ISO from ClinVar PMID:25741868
- Mpzl2: ISO from ClinVar PMID:25741868
- Lamb2: ISO from ClinVar PMID:20556798
- Stat5a: ISO from ClinVar; ISO PMID:22121102
- Mgmt: ISO PMID:16886601
- Casz1: ISO from ClinVar PMID:25741868
- Tnxb: ISO from ClinVar PMID:25741868
- Mapk3: ISO PMID:24691442
- Pik3ca: ISO from ClinVar PMID:15016963; ISO PMID:17575153
- Cyp24a1: ISO PMID:27793774
- Invs: ISO from ClinVar PMID:25741868
- Notch2: ISO from ClinVar PMID:25741868
- Palb2: ISO from ClinVar PMID:17200668
- Atp2a1: ISO from ClinVar PMID:25741868
- Pacs2: ISO from ClinVar PMID:25741868
- Col4a2: ISO from ClinVar PMID:25741868
- Ift172: ISO from ClinVar PMID:25741868
- Chd2: ISO from ClinVar PMID:28492532
- Gstk1: ISO PMID:30092668
- Sparc: ISO from ClinVar PMID:25741868
- Atp13a2: ISO from ClinVar PMID:18414213
- Cacna1d: disease progression, ISO PMID:29079724
- Vps45: ISO from ClinVar PMID:25741868
- Tgfb1 (transforming growth factor, beta 1): disease progression, ISO PMID:9019169
- Mmp9: ISO PMID:22419013
- Tbck: ISO from ClinVar PMID:16199547
- Tns2: ISO from ClinVar PMID:28492532
- Tbk1: ISO from ClinVar PMID:25741868
- Bax: susceptibility, ISO PMID:9020077
- Cacna1h: ISO from ClinVar PMID:25741868
- Dock6: ISO from ClinVar PMID:25741868
- Mocs1: ISO from ClinVar PMID:28492532
- Fech: ISO PMID:28075030
- Jak2: ameliorates, ISO PMID:22050790 | treatment, ISO PMID:32504672
- Clpb: ISO from ClinVar PMID:25741868
- Akap9: ISO from ClinVar PMID:25741868
- Ptpro: ISO from ClinVar PMID:25741868
- Lig1: ISO from ClinVar PMID:24033266
- Ogt: ISO from ClinVar PMID:28492532
- Foxa1: ISO PMID:32839292
- Tmem126a: ISO from ClinVar PMID:25741868
- Fig4: ISO from ClinVar PMID:25741868
- Kif14: ISO from ClinVar PMID:28492532
- Fosl2: ISO PMID:22419013
- Ankrd11: ISO from ClinVar PMID:25741868
- Brwd3: ISO from ClinVar PMID:25741868
- Nars2 (asparaginyl-tRNA synthetase 2 (mitochondrial)(putative)): ISO from ClinVar PMID:25741868
- Retreg1: ISO from ClinVar PMID:25741868
- Stat6: ISO PMID:22121102
- Pla2g4a: ISO from ClinVar PMID:25741868
- Taldo1: ISO from ClinVar PMID:25741868
- Ncor1: ISO from ClinVar PMID:25741868
- Lama3: ISO from ClinVar PMID:28492532
- Msh6: ISO from ClinVar PMID:23047549
- Dync2i2: ISO from ClinVar PMID:28492532
- Gnpat: ISO from ClinVar PMID:25741868
- Nbea (neurobeachin): ISO from ClinVar PMID:25741868
- Afg2a: ISO from ClinVar PMID:25741868
- Lox: ameliorates, ISO PMID:21282564
- Trappc9: ISO from ClinVar PMID:25741868
- Pold1: ISO from ClinVar PMID:17576681
- Rac1: ISO PMID:10597294 | treatment, ISO PMID:19561401
- Cd8a: ISO from ClinVar PMID:17576681
- Calr: IGI PMID:18812201; ISO from ClinVar
- Chd4: ameliorates, ISO PMID:28486105
- Abhd5 (abhydrolase domain containing 5): ISO PMID:30842415 | disease progression, ISO PMID:30842415
- Col7a1: ISO from ClinVar PMID:25741868
- Nup205: ISO from ClinVar PMID:25741868
- Csde1: ISO from ClinVar PMID:28492532
- Trp53 (transformation related protein 53): ISO from ClinVar PMID:11793474
- Fras1 (Fraser extracellular matrix complex subunit 1): ISO from ClinVar PMID:25741868
- Dse: ISO from ClinVar PMID:25741868
- Cfi: ISO from ClinVar PMID:17576681
- Sp110: ISO from ClinVar PMID:25741868
- C2cd3: ISO from ClinVar PMID:25741868
- Serac1: ISO from ClinVar PMID:25741868
- Egln3: ISO from ClinVar PMID:25741868
- Ndufv3: ISO from ClinVar PMID:24033266
- Cep164: ISO from ClinVar PMID:25741868
- Col1a1 (collagen, type I, alpha 1): ISO from ClinVar PMID:16879195
- Pkp2: ISO from ClinVar PMID:17041889
- Ndufs1: ISO from ClinVar PMID:25741868
- Dctn1: ISO from ClinVar PMID:19506225
- Nedd4l (neural precursor cell expressed, developmentally down-regulated gene 4-like): ISO from ClinVar PMID:16199547
- Mtmr2: ISO from ClinVar PMID:25741868
- Sec24d: ISO from ClinVar PMID:25741868
- Ar: ISO from ClinVar PMID:25741868
- Gstt1: ISO PMID:30092668
- Otof: ISO from ClinVar PMID:19250381
- Arid1a: disease progression, ISO PMID:26980037
- Kat6a: ISO from ClinVar PMID:28492532
- Myd88: exacerbates, ISO PMID:18538140
- Dscaml1: ISO from ClinVar PMID:25741868
- Ndufa9: ISO from ClinVar PMID:28492532
- Sik1: ISO from ClinVar PMID:25741868
- Cars2: ISO from ClinVar PMID:25741868
- Cog2 (component of oligomeric golgi complex 2): ISO from ClinVar PMID:25741868
- Sos2: ISO from ClinVar PMID:25741868
- Rubcn: ISO from ClinVar PMID:25741868
- Ccdc88c: ISO from ClinVar PMID:18414213
- Ccnf: ISO from ClinVar PMID:25741868
- Tet2: ISO PMID:31057717
- Rnaseh1: ISO from ClinVar PMID:25741868
- Mars1: ISO from ClinVar PMID:25741868
- Phyh: ISO from ClinVar PMID:14974078
- Vwf: ISO from ClinVar PMID:17190853
- Apc: ISO from ClinVar PMID:11247896; ISO PMID:17360473
- Gucy2c (guanylate cyclase 2c): ISO from ClinVar PMID:25741868
- Tor1aip1: ISO from ClinVar PMID:25741868
- Actn4: ISO from ClinVar PMID:25741868
- Wnk4: ISO from ClinVar PMID:25741868
- C3: ISO from ClinVar PMID:25741868
- Slc17a5: ISO from ClinVar PMID:25741868
- Anxa7: ISO PMID:17708571
- Gpt2 (glutamic pyruvate transaminase (alanine aminotransferase) 2): ISO from ClinVar PMID:25741868
- Diaph3: ISO from ClinVar PMID:28492532
- Ranbp2 (RAN binding protein 2): ISO from ClinVar PMID:28492532
- Vegfc: ISO PMID:18424890
- Myh14: ISO from ClinVar PMID:24033266
- Ttn: ISO from ClinVar PMID:23861362
- Kif26b: ISO from ClinVar PMID:25741868
- Cog6: ISO from ClinVar PMID:28492532
- Lss: ISO from ClinVar PMID:25741868
- Srsf5: ISO PMID:9865741
- Mlph: ISO from ClinVar PMID:28492532
- Med23: ISO from ClinVar PMID:25741868
- Fanca: ISO from ClinVar PMID:15643609
- Naip2: exacerbates, ISO PMID:31964418
- Phka2: ISO from ClinVar PMID:17689125
- Mmp2: ISO PMID:22419013
- Notch1: ISO from ClinVar PMID:15472075
- Pdgfrb: ISO from ClinVar PMID:25741868
- Ubr5: ISO from ClinVar | ameliorates, ISO PMID:29296225 | severity, ISO PMID:28856538
- Polr3a: ISO from ClinVar PMID:25741868
- Tcf3: ISO from ClinVar PMID:25741868
- Zcchc8: ISO from ClinVar PMID:25741868
- Ift74: ISO from ClinVar PMID:28492532
- Tubgcp4: ISO from ClinVar PMID:28492532
- Aco2 (aconitase 2, mitochondrial): ISO from ClinVar PMID:25741868
- Hoga1: ISO from ClinVar PMID:17576681
- Neb: ISO from ClinVar PMID:25203624
- Slc22a5: ISO from ClinVar PMID:18673259
- Kdm6a: ISO from ClinVar PMID:28492532; ISO PMID:33174323
- Dmxl2: ISO from ClinVar PMID:28492532
- Tbxas1: ISO from ClinVar PMID:25741868
- Npr2: ISO from ClinVar PMID:28492532
- Ercc2: ISO from ClinVar PMID:15982307
- Brd2: ISO from ClinVar PMID:28492532
- Cd101: ISO from ClinVar PMID:25741868
- Slc67a1: ISO from ClinVar | ameliorates, ISO PMID:26196590
- Por: ISO from ClinVar PMID:28492532
- Cdk5rap2: ISO from ClinVar PMID:18414213
- Lama5: ISO from ClinVar PMID:25741868
- Crb1: ISO from ClinVar PMID:25097241
- Eef2: ISO PMID:19360331
- Stat3: ISO from ClinVar; ISO PMID:22121102 | treatment, ISO PMID:32504672
- Ogdh: ISO from ClinVar PMID:28492532
- Syt2: ISO from ClinVar PMID:25741868
- Src: ameliorates, ISO PMID:21282564
- Ipo8: ISO from ClinVar PMID:25741868
- Cdh23: ISO from ClinVar PMID:24033266
- Sord: ISO from ClinVar PMID:25741868
- Pigg: ISO from ClinVar PMID:16199547
- Duox2 (dual oxidase 2): ISO from ClinVar PMID:12110737
- Hmgcs2: ISO from ClinVar PMID:16199547
- Aprt: ISO from ClinVar PMID:25741868
- Gstp1: ISO PMID:30092668
- Mapk1: ISO PMID:24691442
- Bcl2: treatment, ISO PMID:32504672
- Clcn2 (chloride channel, voltage-sensitive 2): ISO from ClinVar PMID:25741868
- Runx1: ISO from ClinVar PMID:25741868
- Spink1: ISO from ClinVar PMID:10691414
- Ndufs4: ISO from ClinVar PMID:28492532
- Dnah1: ISO from ClinVar PMID:28492532
- Csf2: treatment, IDA PMID:10830715
- Asxl1: ISO from ClinVar PMID:28492532
- Baz2b: ISO from ClinVar PMID:28492532
- Rnf43: ISO from ClinVar PMID:25741868
- Ppib: ISO from ClinVar PMID:25741868
- Lamc1: ISO from ClinVar PMID:25741868
- Zfyve27: ISO from ClinVar PMID:16826525
- Depdc5: ISO from ClinVar PMID:25741868
- Mvd (mevalonate (diphospho) decarboxylase): ISO from ClinVar PMID:25741868
- Fh1 (fumarate hydratase 1): ISO from ClinVar PMID:16972175
- P3h1: ISO from ClinVar PMID:25741868
- Hmgb1: ISO PMID:20616616
- Elac2: ISO from ClinVar PMID:28492532
- Fam98c: ISO from ClinVar PMID:28492532
- Nsmf (NMDA receptor synaptonuclear signaling and neuronal migration factor): ISO from ClinVar PMID:25741868
- Zfyve26: ISO from ClinVar PMID:25741868
- Aars2: ISO from ClinVar PMID:25741868
- Dnah9: ISO from ClinVar PMID:25741868
- Pex16: ISO from ClinVar PMID:28492532

Genes annotated directly: ISO from ClinVar (2802):
1110004F10Rik, 2610008E11Rik, 9430015G10Rik, A1cf, Aacs, Aasdh, Abca12, Abca13, Abca2, Abca3, Abca5, Abca6, Abca7, Abca8b, Abcb6, Abcb9, Abcc2, Abcc3, Abcg1, Abhd4, Abhd6, Abi3, Abi3bp, Ablim1, Abtb1,
Acaa1b, Acaca, Acacb, Acad10, Acad8, Acan, Acap3, Acat1, Acat2, Ace2, Ache, Aco1, Acot11, Acot13, Acot7, Acox3, Acsl1, Acsm1, Acss1, Acss2, Acss3, Actn1, Actr10, Actr2, Actr6,
Adamts15, Adamts16, Adamts18, Adamts7, Adamts9, Adamtsl3, Adck2, Adck5, Adcy4, Adcy7, Add3, Adgrb3, Adgre5, Adgrf5, Adgrg7, Adgrl2, Adh5, Adprm, Adtrp, Afdn, Aff1, Aff3, Aff4, Afg2b, Agap3,
Agbl4, Aggf1, Agk, Agl, Ago1, Ago2, Agpat1, Agpat5, Agps, Agr3, Ahctf1, Ahcyl2, Ahdc1, Ahnak2, Aicda, Aifm3, Aim2, Ak2, Akap11, Akap6, Akna, Akr1b10, Akr1c20, Akt1, Akt1s1,
Alad, Alas1, Alcam, Aldh3b1, Aldh4a1, Aldh5a1, Aldh9a1, Aldoc, Alg11, Alg6, Alg9, Alkbh8, Alox12b, Alox5, Alox8, Ambp, Ammecr1l, Amot, Ampd2, Ampd3, Amz2, Angpt1, Ankar, Ankib1, Ankle2,
Ankmy1, Ankmy2, Ankrd10, Ankrd12, Ankrd13a, Ankrd16, Ankrd17, Ankrd22, Ankrd26, Ankrd27, Ankrd28, Ankrd39, Ankrd40, Ankrd44, Anks1, Ano1, Ano10, Ano6, Anp32e, Anxa13, Anxa3, Anxa4, Aox1, Ap1m2, Ap3d1,
Ap3m1, Apaf1, Apbb2, Apip, Aplp1, Aplp2, Appl1, Appl2, Aqp7, Arap1, Arel1, Arfgap1, Arfgef2, Arfgef3, Arfip1, Arfrp1, Arhgap10, Arhgap12, Arhgap30, Arhgap33, Arhgap4, Arhgap42, Arhgap44, Arhgef1, Arhgef10l,
Arhgef11, Arhgef12, Arhgef16, Arhgef26, Arid2, Arid3b, Arid4a, Arih2, Ark2n, Arl11, Arl5a, Arl6ip6, Arl8b, Arln, Arrb2, Art3, Art4, Art5, Asah1, Asap2, Asb2, Ascc2, Asl, Asphd1, Aspscr1,
Atad2b, Atad3a, Atf2, Atf3, Atg10, Atg16l1, Atg2a, Atg9a, Atic, Atmin, Atosa, Atox1, Atp10a, Atp10d, Atp11a, Atp11b, Atp13a1, Atp13a3, Atp1b1, Atp2a2, Atp2b1, Atp2c1, Atp2c2, Atp5f1a, Atp5if1,
Atp5mc2, Atp5mc3, Atp5mj, Atp6v0a2, Atp6v0b, Atp6v1a, Atp6v1c2, Atp7b, Atp8b1, Atp8b4, Atp9b, Atpsckmt, Atr, Atrnl1, Atxn1, Atxn2l, Atxn3, AU040320, Aven, Avil, Axin1, Axin2, Azin1, B2m, B3galnt1,
B3glct, B4galnt4, Babam1, Babam2, Bace2, Bach1, Bak1, Bank1, Banp, Bard1, Baz2a, Bbs1, Bbs9, Bbx, BC005537, BC005624, Bcas3, Bccip, Bckdk, Bcl11b, Bcl2l12, Bcl2l14, Bcl3, Bcl9, Bcl9l,
Bclaf1, Bclaf3, Bcr, Bcs1l, Bdp1, Best2, Bicd2, Bicral, Bin3, Birc6, Bloc1s2, Bltp2, Bltp3b, Bmal2, Bmf, Bmp1, Bmp5, Bmpr2, Bnip2, Bod1l, Bptf, Brcc3, Brd7, Brd8, Brf2,
Bri3bp, Brms1, Brsk1, Brwd1, Bsn, Btaf1, Btbd7, Btf3l4, Bud23, Bzw1, C1qtnf12, C2, C2cd5, C7, Ca8, Cabin1, Cacnb1, Cactin, Cacul1, Cacybp, Camk2g, Camsap2, Camta1, Canx, Capg,
Capn2, Capn5, Caprin1, Carf, Carm1, Carmil2, Catsper2, Catsperd, Cbfa2t3, Cblc, Cbx8, Cc2d1a, Ccdc116, Ccdc124, Ccdc125, Ccdc149, Ccdc150, Ccdc171, Ccdc18, Ccdc28a, Ccdc57, Ccdc62, Ccdc69, Ccdc77, Ccdc83,
Ccdc9, Ccn4, Ccnb2, Ccndbp1, Ccne1, Ccng2, Ccnh, Ccni, Ccnl1, Ccnyl1, Ccs, Cct3, Cct4, Cct5, Cct6a, Ccz1, Cd160, Cd226, Cd300lg, Cd3d, Cd3e, Cd44, Cd47, Cd6, Cd63,
Cd68, Cd83, Cd99, Cdc14b, Cdc23, Cdc25a, Cdc25b, Cdc34, Cdc37l1, Cdc42bpb, Cdc42bpg, Cdc5l, Cdca2, Cdh1, Cdh11, Cdh17, Cdh19, Cdh3, Cdh4, Cdk10, Cdk17, Cdk5, Cdk9, Cds1, Cdyl2,
Celf2, Celsr1, Cemip2, Cenpm, Cenpp, Cep112, Cep120, Cep128, Cep131, Cep135, Cep162, Cep170, Cep192, Cep250, Cep295, Cep43, Cep55, Cep57l1, Ces2h, Cfap251, Cfap36, Cfap65, Cfap69, Cfap91, Cfap97,
Cfh, Chaf1a, Chaf1b, Chd1, Chd5, Chd7, Chd8, Chek2, Chi3l1, Chid1, Chit1, Chka, Chlsn, Chmp4b, Chmp4c, Chmp7, Chn2, Chordc1, Chrac1, Chrna10, Chrnb1, Chst15, Chsy1, Chuk, Ciao3,
Cib2, Cic, Cimip6, Cirbp, Cisd1, Ciz1, Clasp2, Clcn5, Clcn6, Clcn7, Clec16a, Clip1, Clk1, Clk3, Clmn, Clnk, Clspn, Clstn3, Cmas, Cmip, Cmpk1, Cmss1, Cmtm4, Cnksr1, Cnksr3,
Cnmd, Cnot1, Cnot11, Cnot6l, Cnot7, Cnot8, Cntln, Cntn3, Cntnap2, Cntnap5a, Cog1, Cog4, Col11a2, Col14a1, Col16a1, Col18a1, Col19a1, Col4a5, Col5a3, Col9a2, Colec11, Commd10, Commd7, Copa, Copb1,
Cope, Cops2, Cops3, Cops6, Copz1, Coq2, Coq6, Coro2a, Cox19, Cox6a1, Cox7c, Cox8a, Cpeb3, Cped1, Cpne2, Cpne3, Cpne7, Cps1, Cpsf1, Cpsf3, Cpt1a, Cpxm1, Cpz, Cracdl, Cracr2b
